GO term: signaling receptor complex adaptor activity
Species: Caenorhabditis elegans
Database: Gene Ontology annotations
Description: The binding activity of a molecule that provides a physical support for the assembly of a multiprotein receptor signaling complex.
Identifier: GO:0030159
Synonyms: receptor signaling complex adaptor activity; receptor signaling complex scaffold activity; receptor signaling complex scaffold protein activity; receptor signalling complex adaptor activity; receptor signalling complex scaffold activity
Parent terms: is a signaling adaptor activity
Child terms with annotated genes: transmembrane receptor protein tyrosine kinase adaptor activity (2); synaptic receptor adaptor activity (1)
Aspect: molecular function
Evidence codes: IBA biological aspect of ancestor; IDA direct assay; IEA electronic annotation; IMP mutant phenotype

Genes annotated directly (4):
- gpb-1 (Guanine nucleotide-binding protein subunit beta-1;WD_REPEATS_REGION domain-containing protein): enables, IBA
- gpb-2 (Guanine nucleotide-binding protein subunit beta-2): enables, IBA
- syd-2 (Liprin-alpha): enables, IMP PMID:16107639
- unc-16 (JNK-interacting protein): enables, IDA PMID:11738026; IBA; IEA

Further genes annotated to more specific terms (3):
- num-1 (Numb-related protein 1;PID domain-containing protein)
- rog-1 (IRS-type PTB domain-containing protein)
- shn-1 (Protein shank)
